# DOCK5

Organism: Homo sapiens
Source: Harmonizome dataset Pathway Commons Protein-Protein Interactions
Set type: interacting protein
Association: protein-protein associations from low-throughput or high-throughput protein-protein interaction data
Measurement: association by data aggregation

dedicator of cytokinesis 5.  (NCBI Entrez Gene Database, 80005)

Genes (1229):
DRG1, LYN, TNFAIP8, ATXN1, FRS2, GDI2, TTI1, SRSF1, SCYL2, ACTR2, CDK11A, SMAD4, FASN, SCYL1, RPL31, ANXA7, STXBP2, PIK3CA, ILF2, XPO5, SNAPC4, ARHGEF10L, HNRNPK, YIF1A, MAP4K3,
IGF2BP1, EPB41L5, INPPL1, SUGT1, VASP, SLC30A9, RASL11A, CDC73, SSUH2, PPP1R7, LGR5, IRS1, SF3A1, ASPSCR1, DDX17, SEC22B, PRKCD, CHMP6, SFT2D3, PGAM5, CTSA, HNRNPF, PSMD2, VPS16, CFL1,
STX12, CDK9, RAB9A, SMAD2, SNRPD1, TRAPPC4, TBC1D17, ATP6V1H, PICK1, GOPC, CHP1, SCAMP3, PPP5C, MED12, PARP1, CDC42, RHOG, EXOC5, YWHAH, RAB17, RIC8A, NELFB, NUDT21, CCDC50, SF3A2,
EXPH5, SNPH, CDKN2AIP, PSAP, INTS3, ATP6V1C2, NUDC, PLEKHH1, RBM7, EPB41L2, WASH2P, ILF3, HSPA6, ETF1, ATP6V1D, RUFY1, SWAP70, HAUS3, MAPK7, PSMC6, PSEN1, CIB1, SNX27, TRIP13, RAB33B,
TUBG1, SF3B1, LMNA, NEK9, GAPVD1, U2SURP, MYL12A, AP3D1, HLA-B, CAB39, VAMP3, TUBGCP2, RAB11A, DSP, ARHGAP8, IQGAP1, KIF5A, WIPF1, CNN2, RPS6KA1, DDX47, RXRB, CSNK2A2, SNAPIN, MED4,
CSNK1A1, BCAP31, HSP90AA1, EFTUD2, KNTC1, PLEKHG3, NPM1, TGFBRAP1, KANSL1, CCT2, PCYOX1, RAB18, MAPK1, CD9, GSK3B, ERLIN1, PRP4K, CASK, ADRM1, ARHGAP18, PRPF3, GNB1, MYOF, RBBP7, SEPTIN9,
ROCK1, YWHAQ, PTPN18, WASHC4, RAB8A, TAP1, PARVB, HSP90B1, ORC3, RAC2, PSMC4, FEN1, VPS33B, VIM, RAB5C, RFC4, NCAPH, NAGLU, NUP50, SEC31A, CDCA4, GOSR2, RBM39, SNRPA, GRIPAP1,
GTF2I, NBN, PSTPIP2, SSRP1, VPS4B, ELF2, SH2D5, GALC, TSC1, GIT1, OSBPL3, SHROOM3, PPP1R9B, AKR7A2, PCTP, RALB, TAP2, RAB23, NAPA, PRCC, COPG1, SFT2D2, ARHGAP20, RINT1, PNN,
EXOC2, GNAI3, PRKAB1, SNW1, TMED10, NAT10, STOML2, RABEP1, BCAP29, BUB1, SH3GLB2, RAB10, UMPS, RIF1, CLASP1, RAB20, RBBP5, ARPC3, ROCK2, SNRNP70, MAPKAPK3, CBLB, GNAS, FUS, ATG3,
HELLS, EPS8L2, AKAP8, AP1M2, GOLPH3L, AP3B1, ACTL6A, CHEK1, INTS8, VAC14, KPNB1, CDC5L, PLA2G4B, CHMP1B, DDX39B, PPP2R1B, SNX9, ANXA4, VPS52, VRK1, SNX8, RALY, SYK, TRAP1, SELENBP1,
MX1, HNRNPU, VPS4A, PITPNM1, LIMS1, GRB2, TPR, SART1, SUMO1, AGK, VPS45, SMC1A, PICALM, LAMP2, RNF130, ANAPC1, EPB41L3, NF1, ANAPC2, RBM17, AIDA, LAMTOR3, RAB11B, CLTC, ABCF3,
TWF1, AFG2A, CWC15, IQGAP3, SEPTIN8, CHMP5, WLS, VPS33A, SPTBN1, TBC1D9B, BLOC1S2, KIF20B, PSMC2, PELO, XPO7, BAZ1A, TBC1D4, ARGLU1, EEF1A1, SNX3, PSMC5, GOSR1, ERGIC3, ATM, PRPF19,
RAC1, DGKK, NSF, VAPA, SIRPA, TTC19, COPB1, MARK2, CDC27, NCAPD2, SMC3, BRD2, SNRPE, SMC2, IPO7, EPPK1, EIF3G, DDB1, XPOT, UPF2, VPS26A, HNRNPH1, RBM4, PSMC3, TMOD3,
CNOT1, LAS1L, SNX1, ATG5, LDHA, BIN1, ANKRD11, POLR3D, RAB35, TAB1, CUL1, TARDBP, STK24, TXLNG, VPS36, AP1B1, NF2, FANCD2, CNPY3, ANXA6, SRSF7, ARL8A, COG3, PDZD8, MTA2,
SHC1, RAB21, RAB25, HDLBP, ARHGEF1, VPS51, SEC24C, LRRC40, EXOSC10, OSBPL10, STX5, LEMD3, PIP, ELP1, SEC61G, BLOC1S1, ELAVL1, ATG7, CCT7, PTPN9, PRKAG1, RRAS, SNRNP40, PSMD1, SACM1L,
CLN5, SUPT16H, SLC25A5, HSPA8, VPS29, VAMP8, HCFC1, MARCKS, CTNND1, DOCK8, SNTB2, ARF4, SCFD1, ARHGAP17, YLPM1, PTPN12, PFKM, COPB2, PHLDA2, PAK4, RAB43, CPSF3, TNFAIP2, PLEKHA2, NSMCE3,
CD2AP, PHB2, PIK3R1, URGCP, RAP2B, PPP1CA, UBL4A, ARL5A, ANXA1, STK38, CDK5, SCRIB, ARL6IP1, RANBP2, TEC, SORBS1, RTCB, PDS5B, ARHGAP35, ABR, ELMO3, ADD1, RALA, CDC20, PPM1A,
OSBP, TTYH2, PCBP2, FAF1, TP53BP2, RAB3GAP2, ACTR1A, NCAPG, POLR1C, GOLT1B, SH3PXD2B, PHGDH, RSU1, UBE2N, SRSF4, HSPA1B, TFRC, SHD, SMARCA5, IRF9, DYNC1I2, GIGYF2, EIF2B4, PRKAA1, EXOC1,
VPS35, RRAS2, MAGEE2, ERCC6L, SMARCE1, EGFR, PPM1B, NUP107, WDR44, RAVER1, SPINDOC, RAN, WDR6, MSN, DEPDC7, SPTAN1, EXOC8, EPHA2, RHOT1, EIF2B2, UNC45A, RAB19, SEPTIN10, SEH1L, FLII,
TUBB, MDN1, PUM1, KHDRBS1, TSG101, SYMPK, ERGIC2, HLTF, PLEKHF2, VPS11, PARVA, HAX1, ANXA11, MYO6, CCT8, DDX19A, NKIRAS2, VAMP7, EIF4A3, TBC1D10B, ARFGEF2, HUWE1, SCAMP4, KIF2A, EPS8,
CUX1, DNM3, DYNC1LI2, FGD3, STX18, SRP68, KLC1, NCKAP1, HOOK1, SLAIN2, DDX39A, RABL6, CCNB1, ZWILCH, TUBA1C, TRRAP, TRAPPC3, MACF1, HNRNPA2B1, SPECC1L, CPNE3, MTA3, PTK2B, RANGAP1, PSMC1,
SEPTIN11, KIF4A, DCTN2, ERBIN, RBMX, PLEKHA1, ACTN1, SEL1L, COPG2, TBC1D15, EDC4, GEMIN4, CNOT10, CLPB, CAPZA1, HNRNPC, MYL12B, CDK4, SRP14, MAP2K7, CISD2, PPM1D, FAU, GAA, PLS1,
ARF6, CCT3, FLNC, ATP6V1G1, EHD4, RIN1, GEMIN6, OSBPL11, MYO7B, KLC2, SRP72, SGK3, MAD2L1, SNRPD3, RAB5A, SPC25, MAP2K3, NEU1, CHD1L, BRD4, HLA-C, AURKB, GOLPH3, TRAPPC5, GLYR1,
LRWD1, GNAI2, RAD50, HIP1, MVB12A, NEK6, ULK3, DUSP3, KLC4, USH1C, PTBP1, RHEB, SH3PXD2A, CNOT12, SOS2, SNX18, APPL2, SMARCC1, TOM1, ACAP2, RBM45, DNAJA1, MAP2K2, SLK, BLOC1S5,
HDAC2, G3BP1, NACC1, SNX6, NRG1, MTREX, NSUN5, TANC2, STX16, STX17, AP3S1, USP10, ASAP1, TCP1, UCHL3, RHOT2, CHMP1A, SEPTIN2, PPP2CA, BET1, STXBP3, OSBPL8, CDC42BPB, POLR3E, GAB1,
HBS1L, SRRM1, SH3GL2, USP24, INTS6, EHD1, SNX14, USE1, CDC42BPG, USO1, ETV6, THAP1, SOS1, PRPF6, STAG1, PLRG1, FLNA, PLEKHA5, INTS1, CANX, FGD4, NRAS, ANXA5, ANXA2, MAPKAPK2,
AGER, TXLNA, RFC2, DIDO1, WASHC5, ARL15, HAUS1, DDX41, PTK2, TLN1, BRD8, RABAC1, HUNK, ARHGEF26, DYNC1H1, BCR, CALM1, WRNIP1, NUP155, CACYBP, AP2M1, RACK1, SCFD2, PIK3R2, DDX42,
UCHL5, ZW10, HTT, IST1, WASHC2A, LENG9, NCSTN, TNK1, LMO7, MON2, RIMS1, ARAF, USP8, LAMP1, MCM2, MYL6B, UBE2M, RHOF, BAZ1B, CHD3, EIF2B3, RAD18, CHERP, MAPRE1, STAT1,
MAP1S, PTPN6, FANCI, CHD8, PLEK2, U2AF2, NISCH, BTAF1, USP39, TBC1D1, COPS5, KIF21A, SLC25A6, BZW1, EIF4G2, TMED1, ADAM10, FHOD1, SH3GLB1, THRAP3, EXOC7, ANLN, GPRC5A, NAPG, AKT1S1,
EXOC4, MVP, MRE11, MAD1L1, ARFRP1, VAV3, AP3M1, RAP1A, TRIM28, TELO2, VPS28, PPP2R2A, PITPNA, CDC23, RAB1B, RFX5, PSMD11, CLINT1, EZR, ERAL1, CHMP2A, DDX19B, XPO4, WDR18, PLIN3,
PPT1, ANXA9, PTBP3, GBF1, TAF5L, TPX2, PDCD6IP, DMAP1, CALR, PMF1, U2AF1, MYO15B, CSTF3, DNM1L, OXSR1, RHOA, TRMT1L, SCARB2, VPS37B, PFKP, CSK, KIF11, ACTN4, RAB2A, LGMN,
WIPF2, SEPTIN14, STX3, MSH2, MAP7, APOL2, MYH9, ACTG1, IQGAP2, BCAS2, RANBP1, PDS5A, RAB7A, UPF1, CLASP2, PLCG1, TIAL1, RPS6KB2, MYH14, TJP1, SETX, RAB1A, PACSIN2, NAP1L4, UBA5,
SNX13, TMPO, TRIM24, SLC25A33, RHOC, SF3B3, SMN2, STARD10, CARD10, PPP4R3A, PHLDA3, HLA-A, MYO1D, NRBP1, VIPAS39, RPS6KA3, ODR4, STAM, RABL3, FGD6, PTPRJ, SH3BP1, CCT4, GULP1, RFX1,
EIF3I, LRP10, PLEKHA7, USP9X, S100A9, TRIM21, ATP6V1B2, SNAP29, GNAI1, EIF2B5, YWHAG, GATAD2A, CLCN7, GNA11, DDX5, STAMBPL1, SIGMAR1, XRN2, ERCC1, ZBTB7C, DNM2, YEATS4, MYCBP, GAPDH, CSRP1,
ORC2, EXOC3, RAB3GAP1, CAND1, TAF15, SCAF8, ANKFY1, STAG2, GRTP1, SYNE2, NDC80, EIF4A2, WDFY1, EIF2B1, BID, PIK3C2B, ERBB3, EPS15L1, PRAF2, CTNNB1, GET3, DTYMK, ZFPL1, CSNK1D, SNX2,
REPS1, MAPK3, CCT6A, MAP4K5, EIF5B, SEC61B, CDC42SE2, ARF1, ARHGAP1, RPS6KA4, WIPF3, MSH6, ERRFI1, STAT5B, SNF8, RB1, CHD4, VAV2, PFKL, DOCK4, HSPB1, AP2A2, HSPD1, DCTN3, CTTN,
CENPV, PPP1CC, ZC3HC1, ACTB, KIF1A, LRCH4, DYNLRB1, DDX6, TBL1XR1, GSDME, FRMPD3, EPHB2, GNB3, STEAP3, SNX12, CPLX1, RAB14, GADD45GIP1, PSMD12, CPSF7, PIK3R3, NFKB2, ARFGEF1, FLOT1, PDCD6,
SNX7, RAB13, TM9SF1, FERMT1, BLOC1S4, RACGAP1, CLTA, ARID1A, PCBP1, ILKAP, SCAMP1, TAGLN2, MPP2, HOOK2, BCLAF1, PTPN1, GAB2, HSPA12A, PRPF8, SEC23A, HSPA5, KIFC1, UBN1, STX7, AP2B1,
LSG1, EPS8L3, PDCD4, GTF3C2, RADIL, LRBA, CAPG, WDR77, ERGIC1, HDAC1, VPS18, ARHGAP12, GAREM2, DOCK6, MAPK14, PTPN11, DST, MELK, SMARCB1, ATP6V0D1, STARD7, SYNJ1, STAB1, HAUS7, ATR,
DTNBP1, VAPB, SAR1B, NCOR1, CCT5, TUBB4B, TAOK1, PRKAR2A, AP1G1, RTN3, COPA, ZFYVE1, SMARCAD1, CTNNA1, STX4, SFI1, BLOC1S6, GAREM1, SKP1, VTA1, ARL2, RFC5, ILK, UBE2S, GM2A,
SYNJ2BP, HNRNPM, ASAP2, MAPK8, COPZ1, GOLGA7, SMCHD1, IRS4, ECT2, PIK3CB, CDIPT, LRRC1, RPS13, MTOR, SREK1, STAT3, YWHAB, HIRA, HACD3, RUVBL1, WASL, PTBP2, YWHAZ, SHB, TJP2,
DYNLL1, DOCK1, ACOT11, NUP93, KNL1, MATR3, RBBP4, GTF3C5, RPL22, PDLIM7, DYNC1LI1, SMARCD1, ARFIP1, AP1S1, RAB5B, PSMD3, ARAP3, EIF3B, RANBP17, FIG4, IPO5, STAT6, ARL8B, ASAH1, PHB1,
PIK3AP1, PITPNB, SAR1A, GPS2, DGKQ, PHACTR4, COG4, RMND1, VTI1A, MAPK8IP3, EIF4A1, TNPO1, RPL24, GOLIM4, FNBP1L, CPSF2, SFPQ, PPP1CB, SEPTIN7, KIRREL1, POLD1, PCNT, ACSF2, EXOC6, VPS25,
RCOR1, HIP1R, SRP54, TLN2, TUBA4A, KPNA2, DDX3X, TUBGCP3, DOP1B, RNF17, ATP6V1E1, HGS, ATP6V0C, HSP90AB1, NEDD1, EIF2S3, ARAP1, CSE1L, EPB41, RBX1, SCAMP2, WDR33, SLC25A13, ANAPC7, SCP2,
ECSIT, MAP2K4, DIAPH1, SNAP23, MED12L, PIK3R4, ITPK1, PLEC, ARHGEF2, ERLIN2, HIC2, SNRNP200, TUBGCP4, WASF2, CST4, SH2D3A, ZWINT, UHRF1, GCN1, MYL6, SF3A3, ANXA3, MAPK13, ZNF638, CDK1,
DNMBP, SMC4, ABI1, MYBBP1A, NUF2, SERPINH1, COPE, IPCEF1, GMPS, PTP4A1, RAB6A, ARCN1, LIN7C, GBE1, STAMBP, CADPS2, SNX5, RNF32-DT, MOB1B, GNAQ, PSMD13, BAIAP2, COG5, NAAA, RPLP0,
PRKDC, STARD5, RPL13, BUB3, GOLGB1, GBA1, EWSR1, PPP2R1A, SDF4, IPO9, KDM1A, WDFY3, ATP6V1A, RABL2A, SNX4, CNOT3, BCCIP, ARL1, MOSPD2, ATP6V1C1, RFC3, SIN3A, BRD7, STAT5A, RAPGEF4,
RUVBL2, AHNAK, ADNP, ABCF1, JAK1, CKAP5, PIN1, CCND1, AP2A1, DNM1, RSF1, CDC16, SNX17, RBBP6, ENAH, PKN2, VSNL1, PLA2G4A, LANCL1, SNRPA1, GTPBP1, NONO, BNIP1, ELMO2, COMMD3,
SNX15, RAP1GDS1, STK39, YWHAE, KIF2C, KIF5B, SMARCC2, CPNE1, SF3B2, FLNB, EHMT1, NIBAN2, PLK1, CBL, SENP3, SEC61A1, TAOK3, BUB1B, SPEN, RPS6KA5, PPFIA1, NIPBL, IRS2, EIF2D, VPS39,
YKT6, MED16, UNC93B1, TRUB1

Link: http://www.ncbi.nlm.nih.gov/gene/80005
